GOBP_POSITIVE_REGULATION_OF_MICROVILLUS_ASSEMBLY
Mus musculus, MSigDB 2026.2.Mm, GO biological process

positive regulation of microvillus assembly

Exact source: GO:1903698

Members (5):
- Rap2a (RAS related protein 2a)
- Rapgef2 (Rap guanine nucleotide exchange factor (GEF) 2)
- Rapgef6 (Rap guanine nucleotide exchange factor (GEF) 6)
- Stk26 (serine/threonine kinase 26)
- Tnik (TRAF2 and NCK interacting kinase)
